Gene list: Myocarditis
Species: Homo sapiens
Database: Harmonizome dataset DisGeNET Gene-Disease Associations
Description: An extrinsic cardiomyopathy that is characterized as an inflammation of the heart muscle. (Human Disease Ontology, DOID_820)
Link: https://www.disgenet.org/browser/0/1/0/C0729608
Set type: disease
Association: gene-disease associations curated from genetic association studies
Measurement: genetic association by data aggregation from genome-wide association and other genetic association studies

Genes (265):
S100A9, FOXP3, THY1, TNNI3, CYP11B2, RABGEF1, IL22, CCL2, NUP98, WNT5A, DENR, CSF1, MAPK1, TRIM69, ITK, THBS2, MT-CO2, GNAO1, MEFV, ISYNA1, HMGA1, EPHB2, SST, UTRN, NRG1,
MST1, IL6, GJA5, F5, IFNB1, ICOS, FAS, PRRT2, MB, SOD1, PAWR, TRIM21, PDCD1, RAG1, HSPB1, S100A8, CASR, CXCL13, VDR, AIMP2, TACR3, STAT4, CTH, PPA2, APC,
TFPI2, SLC2A10, PRKCB, ITGAX, WNT1, NLRP3, NOS2, RAP1A, PPP1R42, SPG7, CXCL8, IFNA1, DEFB103B, TRAF6, HLA-DQB1, FASLG, TLR7, NOD2, CD274, TREM1, CBLIF, IFNA2, CRP, GJA1, ITGB2,
FUT4, MSN, SMUG1, TLR5, JAK2, GABPA, CREBBP, SLC17A5, EPO, F2RL1, CXADR, LAG3, TLR3, IL33, TNFAIP3, SLC2A1, PTPRC, AGT, CA4, LGALS3, FGL2, KLRK1, SLC52A1, CX3CR1, HDAC11,
DSC2, TMBIM1, ILK, PDCD4, NFE2L2, PPARA, CTLA4, IFNGR2, ARR3, RIPK3, TNFRSF9, AKT1, TTN, DNM1L, RASSF1, ARRB2, LGALS9, HBEGF, CD68, SLC22A4, IL3, ADAM9, GPX4, EIF4EBP1, CXCL10,
DEFB103A, STAT6, IL1RN, RASGRF1, LCN2, CHRNA4, INS, TNF, ADRB1, KIT, ACE, SMN2, CXCR5, ADAM17, DDX53, HMGB1, NR1I3, SPARC, ABCD1, POLDIP2, IL1B, IL21R, MAPK3, PI3, TLR9,
KEAP1, IL17D, CTSB, MAPK8, FOXO3, APLN, STAT3, CXCL9, IL4, DMD, GPX1, CASP3, IL27, MYDGF, SLC22A5, DAPK2, IL17A, ITGAM, IL13, SMN1, TXN, IGHMBP2, TEAD1, REN, IFNA13,
IDS, IRF3, GRAP2, F2RL3, SLC52A2, MIF, F2R, CXCR3, CD40, TNFRSF11A, CSF2, GDE1, MARK2, TRIM13, KLRB1, EDN1, SOS1, GCLC, GSR, PRKAR1A, TFPI, ESR1, RNF19A, IFNG, APEX1,
MAS1, KLF2, MAP3K7, MYH6, PRKCA, GRN, MAP2K7, HMOX1, SNRNP70, MMP2, MYBPC3, F3, NOX4, NR1I2, AQP4, GPRC5B, EMB, GLS, CCR2, CLU, HLA-DQA1, NCAM1, TNFSF11, CX3CL1, AHSA1,
MAPK14, IL1A, TSPO, TICAM1, ITGAL, SLC22A3, HSPA4, IRF1, CSF3, ADRB2, KLRC4-KLRK1, ISG15, MYD88, TGFB3, TLR4, IFNGR1, CYP11B1, SCARA3, GZMB, MMP9, ESR2, ERBB4, AKT2, TNFRSF11B, SPP1,
ARSB, IRF5, BCL2L12, PTGS2, AIM2, TERF2IP, IL37, ATN1, MBP, IL10, MDK, HLA-DQB2, CRMP1, CRK, EBI3
